EIF2A (Homo sapiens): relations recorded in curated interaction databases

EIF2A interacts with ABL1 (IntAct/BioGRID) [PMID 25852190]; ACE2 (BioGRID) [PMID 36057605]; APEX1 (BioGRID) [PMID 28986522]; APP (BioGRID) [PMID 21832049]; ATF4 (BioGRID) [PMID 15475356]; ATG16L1 (BioGRID) [PMID 30196744]; ATG7 (BioGRID) [PMID 33961781]; B3GNT2 (BioGRID) [PMID 33961781]; B4GALT2 (BioGRID) [PMID 33961781]; BAG2 (BioGRID) [PMID 33961781]; BAG5 (BioGRID) [PMID 33961781]; BAP1 (BioGRID) [PMID 35446349]; BICD2 (BioGRID) [PMID 28718761]; BRD4 (BioGRID) [PMID 32416067]; BZW2 (BioGRID) [PMID 21745818]; CAPN1 (BioGRID) [PMID 26344197]; CAPRIN1 (BioGRID) [PMID 29395067]; CCNF (BioGRID) [PMID 36114006]; CCT2 (BioGRID) [PMID 33961781]; CCT5 (BioGRID) [PMID 33961781]; CCT7 (BioGRID) [PMID 33961781]; CDC20 (BioGRID) [PMID 23443559]; CDH1 (BioGRID) [PMID 25468996]; CDKN2A (IntAct) [PMID 34591642]; CFTR (IntAct) [PMID 36012204].
EIF2A interacts with CHORDC1 (BioGRID) [PMID 26344197]; CYP1A1 (IntAct/BioGRID) [PMID 26186194, 28514442, 33961781]; DCAF15 (BioGRID) [PMID 31452512]; DCC (BioGRID) [PMID 20434207]; DCTN1 (BioGRID) [PMID 26344197]; DDX5 (BioGRID) [PMID 26344197]; DNAI2 (BioGRID) [PMID 33961781]; DNAJA1 (BioGRID) [PMID 33961781]; DNAJA2 (BioGRID) [PMID 33957083, 33961781]; DUS3L (BioGRID) [PMID 26344197]; DUSP5 (BioGRID) [PMID 28675297]; E2F4 (BioGRID) [PMID 35253629]; EFTUD2 (BioGRID) [PMID 28515276]; EIF2AK1 (IntAct) [PMID 22268531]; EIF2AK2 (IntAct/BioGRID) [PMID 16179258, 18835251, 19229320, 22268531, 26216977, 29070839]; EIF2AK3 (IntAct/BioGRID) [PMID 22268531, 32938586]; EIF2AK4 (IntAct) [PMID 22268531]; EIF2S1 (BioGRID) [PMID 35831314]; EIF2S2 (BioGRID) [PMID 35831314]; EIF2S3 (BioGRID) [PMID 35831314]; EIF3K (BioGRID) [PMID 22863883]; EIF4E (DIP) [PMID 17284590]; EIF4G1 (DIP) [PMID 17284590]; EP300 (BioGRID) [PMID 33742100]; ERCC2 (BioGRID) [PMID 26344197].
EIF2A interacts with ESR1 (IntAct/BioGRID) [PMID 31527615]; ESR2 (IntAct) [PMID 21182203]; EZH2 (BioGRID) [PMID 27634302]; EZR (IntAct/BioGRID) [PMID 29568061]; FGB (IntAct/BioGRID) [PMID 28514442, 33961781]; FGF9 (IntAct/BioGRID) [PMID 28514442, 33961781]; FSTL4 (BioGRID) [PMID 33961781]; FZR1 (BioGRID) [PMID 33306668]; G3BP1 (BioGRID) [PMID 26777405]; GML (IntAct/BioGRID) [PMID 28514442, 33961781]; GTF2E2 (IntAct/BioGRID) [PMID 28514442, 33961781]; HDLBP (BioGRID) [PMID 22863883]; HSPA8 (BioGRID) [PMID 32687490]; HSPBP1 (BioGRID) [PMID 33961781]; HTRA4 (IntAct/BioGRID) [PMID 31470122]; ILF3 (BioGRID) [PMID 18337511]; INS (BioGRID) [PMID 32457219]; JUN (IntAct) [PMID 25609649]; KLHL34 (BioGRID) [PMID 33961781]; LRRC47 (BioGRID) [PMID 26344197]; LRRC59 (BioGRID) [PMID 32788342]; LRRK2 (IntAct) [PMID 31046837]; MAP2K2 (BioGRID) [PMID 33961781]; MAPT (IntAct) [PMID 26269332]; MARK2 (BioGRID) [PMID 33705388].
EIF2A interacts with MAST3 (IntAct/BioGRID) [PMID 25852190]; MLH1 (IntAct/BioGRID) [PMID 20706999]; MOSPD2 (IntAct) [PMID 29858488]; MPG (BioGRID) [PMID 26344197]; MYC (BioGRID) [PMID 29467282, 35013218]; MYCN (BioGRID) [PMID 35013218]; NAA40 (BioGRID) [PMID 33916271]; NAPRT (BioGRID) [PMID 26344197]; NEDD8 (IntAct) [PMID 18274552]; NFX1 (BioGRID) [PMID 31059266]; NTRK1 (BioGRID) [PMID 25921289]; NUP43 (BioGRID) [PMID 26912792]; NXF1 (BioGRID) [PMID 18337511]; PA2G4 (BioGRID) [PMID 22939629]; PABPC1 (DIP) [PMID 17284590]; PAK4 (IntAct) [PMID 29100370]; PHB1 (BioGRID) [PMID 27025967]; PIH1D1 (BioGRID) [PMID 28515276]; PLEKHA4 (BioGRID) [PMID 31091453]; PPM1M (BioGRID) [PMID 33961781]; PPP1CC (BioGRID) [PMID 17274640]; PRKN (BioGRID) [PMID 35256949]; PRPS2 (BioGRID) [PMID 33961781]; PRUNE2 (BioGRID) [PMID 22863883]; PTGES3 (BioGRID) [PMID 33961781].
EIF2A interacts with PUDP (BioGRID) [PMID 33961781]; RBM4 (IntAct/DIP) [PMID 17284590]; RC3H1 (BioGRID) [PMID 30209976]; RNF4 (BioGRID) [PMID 32360601]; RPL35A (BioGRID) [PMID 33961781]; RPS10 (BioGRID) [PMID 22863883]; RPS13 (BioGRID) [PMID 26344197]; RPS16 (BioGRID) [PMID 22863883]; RPS19 (BioGRID) [PMID 22863883]; RPS20 (BioGRID) [PMID 34079125]; RPS23 (BioGRID) [PMID 22863883]; RPS24 (BioGRID) [PMID 22863883, 34079125]; RPS29 (BioGRID) [PMID 22863883]; RPS5 (BioGRID) [PMID 22863883]; RPS6 (BioGRID) [PMID 21745818]; RPS7 (BioGRID) [PMID 22863883]; RRP12 (BioGRID) [PMID 26344197]; SERBP1 (BioGRID) [PMID 22863883, 34079125]; SERPINB5 (IntAct/BioGRID) [PMID 26186194, 28514442, 33961781]; SF3B3 (BioGRID) [PMID 33961781]; SH2D3C (IntAct/BioGRID) [PMID 31980649]; SLFN11 (BioGRID) [PMID 33536335]; SNCA (BioGRID) [PMID 36634849]; SNRNP27 (IntAct/BioGRID) [PMID 28514442, 33961781]; SNRNP70 (BioGRID) [PMID 29802200].
EIF2A interacts with SNU13 (BioGRID) [PMID 26344197]; SNX21 (IntAct/BioGRID) [PMID 28514442, 33961781]; STAU1 (BioGRID) [PMID 36232890]; TBL1XR1 (BioGRID) [PMID 26344197]; TIPARP (BioGRID) [PMID 35439318]; TOP3B (BioGRID) [PMID 34709727]; TRIM28 (BioGRID) [PMID 29955894]; TRIM67 (BioGRID) [PMID 36215168]; TRMT61A (BioGRID) [PMID 33961781]; TUBB (BioGRID) [PMID 33961781]; TUSC2 (BioGRID) [PMID 33961781]; UBXN6 (BioGRID) [PMID 33961781]; UPF1 (IntAct) [PMID 18423202]; USP10 (BioGRID) [PMID 32382008]; VTCN1 (BioGRID) [PMID 32938586]; WDR4 (BioGRID) [PMID 34244479]; ZNRD2 (IntAct/BioGRID) [PMID 28514442, 33961781]; ZRANB1 (BioGRID) [PMID 35944360].